# positive regulation of adaptive immune response

Organism: Mus musculus
Source: Gene Ontology annotations
Aspect: biological process
Evidence codes: IBA biological aspect of ancestor; IEA electronic annotation; IMP mutant phenotype; ISO sequence orthology; ISS sequence or structural similarity; NAS non-traceable author statement

Any process that activates or increases the frequency, rate, or extent of an adaptive immune response.

Genes annotated directly (11):
- Il6st (interleukin 6 signal transducer): involved in, IEA; ISO
- Sirt1 (sirtuin 1): involved in, ISS; IEA; ISO
- Akirin2 (akirin 2): involved in, IMP PMID:26041538
- Mif (macrophage migration inhibitory factor (glycosylation-inhibiting factor)): involved in, NAS PMID:18056708
- Sash3 (SAM and SH3 domain containing 3): acts upstream of or within, IMP PMID:16227612 | involved in, IBA
- Eif2ak4 (eukaryotic translation initiation factor 2 alpha kinase 4): involved in, IMP PMID:24310610
- Fadd (Fas associated via death domain): involved in, IMP PMID:21876153
- Cd44 (CD44 antigen): involved in, NAS PMID:18056708
- Skap1 (src family associated phosphoprotein 1): involved in, IEA; ISO
- Pycard (PYD and CARD domain containing): involved in, IEA; ISO
- Cd74 (CD74 antigen (invariant polypeptide of major histocompatibility complex, class II antigen-associated)): involved in, NAS PMID:18056708

Further genes annotated to more specific terms (158):
6030468B19Rik, Ada, Arid5a, Atad5, Azgp1, B2m, Brd2, Brd4, Btk, C3, Card9, Ccr2, Cd1d1, Cd226, Cd24a, Cd28, Cd4, Cd40, Cd55, Cd55b, Cd7, Cd81, Clcf1, Clec4n, Clec7a,
Cyrib, Dennd1b, Ep300, Exosc3, Exosc6, Fbxo38, Fcer1a, Fcer1g, Fcer2a, Fcgr1, Fcgr3, Foxp3, Fzd5, Gata3, Gimap3, Gimap5, H2-D1, H2-DMa, H2-K1, H2-L, H2-M1, H2-M10.1, H2-M11, H2-M2, H2-M3,
H2-M9, H2-Q10, H2-Q6, H2-Q7, H2-Q8, H2-Q9, H2-T23, H2-T24, H2-T3, H2-T5, H60b, H60c, Hmces, Hpx, Hspa8, Hspd1, Ifng, Ighe, Ighg, Ighg1, Ighg2a, Ighg2b, Ighg2c, Ighg3, Il12a,
Il12b, Il12rb1, Il18, Il18r1, Il1b, Il1r1, Il2, Il23a, Il23r, Il27ra, Il4, Il6, Jak2, Klhl22, Kmt5b, Kmt5c, Lta, Mad2l2, Malt1, Map3k7, Mir301, Mir326, Mlh1, Mr1, Msh2,
Nectin2, Nfkbid, Nfkbiz, Nlrp10, Nlrp3, Nmu, Nmur1, Nod2, Nsd2, Opa1, P2rx7, Pagr1a, Paxip1, Pla2g4a, Pms2, Pnp, Prkaa1, Prkcq, Prkcz, Ptprc, Pvr, Raet1a, Raet1b, Raet1c, Raet1d,
Raet1e, Rif1, Ripk2, Rsad2, Sectm1a, Sectm1b, Shld1, Shld2, Shld3, Slamf1, Slc11a1, Slc22a13, Stat6, Stx7, Tap2, Tbx21, Tfrc, Tgfb1, Tnf, Tnfrsf13c, Tnfsf13, Tnfsf13b, Tnfsf4, Traf2, Traf6,
Trem2, Trp53bp1, Tyk2, Ufl1, Xcl1, Ywhag, Zbtb1, Zp3

Identifier: GO:0002821
Synonyms: up regulation of adaptive immune response; up-regulation of adaptive immune response; upregulation of adaptive immune response
Parent terms: is a regulation of adaptive immune response; is a positive regulation of immune response
Regulates: positively regulates adaptive immune response
Child terms with annotated genes: positive regulation of adaptive immune response based on somatic recombination of immune receptors built from immunoglobulin superfamily domains (160); positive regulation of adaptive immune memory response (1)
